protein K27-linked deubiquitination
Danio rerio, Gene Ontology annotations

A protein deubiquitination process in which a K27-linked ubiquitin chain, i.e. a polymer of ubiquitin formed by linkages between lysine residues at position 27 of the ubiquitin monomers, is removed from a protein.

Identifier: GO:1990167
Parent terms: is a protein deubiquitination
Aspect: biological process
Evidence codes: ISS sequence or structural similarity

Genes annotated directly (1):
- yod1 (YOD1 deubiquitinase): involved in, ISS
